# pontocerebellar hypoplasia type 4

Organism: Homo sapiens
Source: Alliance of Genome Resources disease annotations
Evidence codes: IAGP association of genotype and phenotype; IEA electronic annotation

A pontocerebellar hypoplasia that is characterized by progressive microcephaly, hypertonia, myoclonus, seizure and early lethality, has material basis in autosomal recessive inheritance of mutation in the TSEN54 gene.

Associated genes (1):
- TSEN54 (tRNA splicing endonuclease subunit 54): implicated, IAGP | implicated via orthology, IEA based on Tsen54 (Dme)

Identifier: DOID:0060273
Synonyms: fatal infantile encephalopathy with olivopontocerebellar hypoplasia; olivopontocerebellar hypoplasia lethal type; PCH4; Young McKeever Squier syndrome
Parent terms: is a pontocerebellar hypoplasia
